Organism: Homo sapiens
Source: Harmonizome dataset WikiPathways Pathways 2024
Set type: pathway
Association: protein-pathway associations from curated pathways
Measurement: association by literature curation

Genes (136):
- DISC1 (DISC1 scaffold protein)
- ARF1 (ARF GTPase 1)
- GYS1 (glycogen synthase 1)
- SCLY (selenocysteine lyase)
- GMEB1 (glucocorticoid modulatory element binding protein 1)
- SEPTIN6 (septin 6)
- MAP4 (microtubule associated protein 4)
- PRL (prolactin)
- MTERF4 (mitochondrial transcription termination factor 4)
- UGT1A6 (UDP glucuronosyltransferase family 1 member A6)
- SEPTIN12 (septin 12)
- LRRFIP1 (LRR binding FLII interacting protein 1)
- CYTH1 (cytohesin 1)
- ESPNL (espin like)
- CYTH4 (cytohesin 4)
- CENPA (centromere protein A)
- EGFR (epidermal growth factor receptor)
- SNED1 (sushi, nidogen and EGF like domains 1)
- KLHL30 (kelch like family member 30)
- TWIST2 (twist family bHLH transcription factor 2)
- ITPK1 (inositol-tetrakisphosphate 1-kinase)
- UBE2F (ubiquitin conjugating enzyme E2 F (putative))
- MAP1LC3A (microtubule associated protein 1 light chain 3 alpha)
- DRC11 (dynein regulatory complex subunit 11)
- ERFE (erythroferrone)
- GABARAPL2 (GABA type A receptor associated protein like 2)
- BOK (BCL2 family apoptosis regulator BOK)
- COPS9 (COP9 signalosome subunit 9)
- PASK (PAS domain containing serine/threonine kinase)
- RRAGD (Ras related GTP binding D)
- GABARAPL1 (GABA type A receptor associated protein like 1)
- ILKAP (ILK associated serine/threonine phosphatase)
- RPS6 (ribosomal protein S6)
- MEF2A (myocyte enhancer factor 2A)
- PRLH (prolactin releasing hormone)
- THAP4 (THAP domain containing 4)
- UGT1A10 (UDP glucuronosyltransferase family 1 member A10)
- AQP12B (aquaporin 12B)
- MROH2A (maestro heat like repeat family member 2A)
- HES1 (hes family bHLH transcription factor 1)
- HJURP (Holliday junction recognition protein)
- CYTH2 (cytohesin 2)
- UGT1A4 (UDP glucuronosyltransferase family 1 member A4)
- RRAGC (Ras related GTP binding C)
- CAPN10 (calpain 10)
- COPS8 (COP9 signalosome subunit 8)
- DUSP28 (dual specificity phosphatase 28)
- ATG4B (autophagy related 4B cysteine peptidase)
- ARF5 (ARF GTPase 5)
- UGT1A8 (UDP glucuronosyltransferase family 1 member A8)
- CXCL12 (C-X-C motif chemokine ligand 12)
- MSL3B (MSL complex subunit 3B)
- RAB17 (RAB17, member RAS oncogene family)
- RNPEPL1 (arginyl aminopeptidase like 1)
- RRAGA (Ras related GTP binding A)
- RAC1 (Rac family small GTPase 1)
- COL6A3 (collagen type VI alpha 3 chain)
- UGT1A1 (UDP glucuronosyltransferase family 1 member A1)
- RTP5 (receptor transporter protein 5 (putative))
- RBM44 (RNA binding motif protein 44)
- TP53 (tumor protein p53)
- NDUFA10 (NADH:ubiquinone oxidoreductase subunit A10)
- GAL3ST2 (galactose-3-O-sulfotransferase 2)
- IL13RA1 (interleukin 13 receptor subunit alpha 1)
- ABCA1 (ATP binding cassette subfamily A member 1)
- MYO5A (myosin VA)
- RAMP1 (receptor activity modifying protein 1)
- IL1B (interleukin 1 beta)
- UGT1A7 (UDP glucuronosyltransferase family 1 member A7)
- SEPTIN4 (septin 4)
- SPP2 (secreted phosphoprotein 2)
- GABARAP (GABA type A receptor-associated protein)
- MEF2C (myocyte enhancer factor 2C)
- TNF (tumor necrosis factor)
- TRPM8 (transient receptor potential cation channel subfamily M member 8)
- AGXT (alanine--glyoxylate aminotransferase)
- CALCA (calcitonin related polypeptide alpha)
- EEF1A1 (eukaryotic translation elongation factor 1 alpha 1)
- USP40 (ubiquitin specific peptidase 40)
- HDLBP (high density lipoprotein binding protein)
- IRF8 (interferon regulatory factor 8)
- CALM1 (calmodulin 1)
- ITGB3 (integrin subunit beta 3)
- ACKR3 (atypical chemokine receptor 3)
- PDX1 (pancreatic and duodenal homeobox 1)
- CFLAR (CASP8 and FADD like apoptosis regulator)
- MAP1LC3B (microtubule associated protein 1 light chain 3 beta)
- MAP1LC3C (microtubule associated protein 1 light chain 3 gamma)
- ANO7 (anoctamin 7)
- CALCRL (calcitonin receptor like receptor)
- PDCD1 (programmed cell death 1)
- TRAF3 (TNF receptor associated factor 3)
- OR6B3 (olfactory receptor family 6 subfamily B member 3)
- CYTH3 (cytohesin 3)
- HDAC4 (histone deacetylase 4)
- UGT1A9 (UDP glucuronosyltransferase family 1 member A9)
- OR6B2 (olfactory receptor family 6 subfamily B member 2)
- DGKD (diacylglycerol kinase delta)
- CXCR4 (C-X-C motif chemokine receptor 4)
- GBX2 (gastrulation brain homeobox 2)
- HES6 (hes family bHLH transcription factor 6)
- SH3BP4 (SH3 domain binding protein 4)
- ANKMY1 (ankyrin repeat and MYND domain containing 1)
- ILK (integrin linked kinase)
- ARL4C (ARF like GTPase 4C)
- MYOD1 (myogenic differentiation 1)
- ASB1 (ankyrin repeat and SOCS box containing 1)
- AGAP1 (ArfGAP with GTPase domain, ankyrin repeat and PH domain 1)
- PER2 (period circadian regulator 2)
- PPP1R7 (protein phosphatase 1 regulatory subunit 7)
- MYOG (myogenin)
- PDGFA (platelet derived growth factor subunit A)
- D2HGDH (D-2-hydroxyglutarate dehydrogenase)
- STK25 (serine/threonine kinase 25)
- NEU4 (neuraminidase 4)
- CXCL11 (C-X-C motif chemokine ligand 11)
- GPR35 (G protein-coupled receptor 35)
- KIF1A (kinesin family member 1A)
- MAB21L4 (mab-21 like 4)
- ING5 (inhibitor of growth family member 5)
- RAB27A (RAB27A, member RAS oncogene family)
- HAMP (hepcidin antimicrobial peptide)
- SEPTIN2 (septin 2)
- ASCL1 (achaete-scute family bHLH transcription factor 1)
- OTOS (otospiralin)
- FARP2 (FERM, ARH/RhoGEF and pleckstrin domain protein 2)
- RRAGB (Ras related GTP binding B)
- ASB18 (ankyrin repeat and SOCS box containing 18)
- MLPH (melanophilin)
- GPC1 (glypican 1)
- DTYMK (deoxythymidylate kinase)
- IFT54 (intraflagellar transport 54)
- JUN (Jun proto-oncogene, AP-1 transcription factor subunit)
- NEDD8 (NEDD8 ubiquitin like modifier)
- NFKBIA (NFKB inhibitor alpha)
- AQP12A (aquaporin 12A)

Gene list: 2q37 copy number variation syndrome
Link: https://www.wikipathways.org/pathways/WP5224.html
